Relations of Homo sapiens PPP2R2A in curated interaction databases, through Pathway Commons

PPP2R2A interacts with AAR2 (BioGRID) [PMID 28515276]; ABCE1 (BioGRID) [PMID 25659154]; ACACA (BioGRID) [PMID 35831314]; ACBD3 (BioGRID) [PMID 35831314]; ACLY (IntAct/BioGRID) [PMID 28330616]; ADRM1 (BioGRID) [PMID 35831314]; AHI1 (IntAct/BioGRID) [PMID 26638075]; AMOTL2 (BioGRID) [PMID 32950569]; ANKLE2 (IntAct) [PMID 22770216]; ANKRD55 (BioGRID) [PMID 31620119]; APP (IntAct) [PMID 32814053]; AR (BioGRID) [PMID 28611094]; ARHGEF2 (IntAct) [PMID 24525234]; ASAH1 (BioGRID) [PMID 35831314]; ATG16L1 (BioGRID) [PMID 37689310]; AURKA (BioGRID) [PMID 36736316]; AURKB (BioGRID) [PMID 36736316]; AXIN1 (IntAct) [PMID 17510365]; BCL2L14 (IntAct/BioGRID) [PMID 30833792]; BIRC3 (BioGRID) [PMID 30948266]; BMX (IntAct/BioGRID) [PMID 31980649]; BRAF (BioGRID) [PMID 31015455]; BRD4 (BioGRID) [PMID 31239290, 32416067]; BRPF3 (BioGRID) [PMID 31753913]; BTRC (BioGRID) [PMID 37689310].
PPP2R2A interacts with C1orf131 (BioGRID) [PMID 26472760]; CACNA1S (BioGRID) [PMID 22863883]; CCAR2 (IntAct/BioGRID) [PMID 28330616]; CCDC9 (BioGRID) [PMID 33961781]; CCNF (BioGRID) [PMID 36114006]; CCT2 (BioGRID) [PMID 19156129]; CCT3 (BioGRID) [PMID 19156129]; CCT4 (BioGRID) [PMID 19156129]; CCT5 (BioGRID) [PMID 19156129]; CCT6A (BioGRID) [PMID 19156129]; CCT7 (BioGRID) [PMID 19156129]; CCT8 (BioGRID) [PMID 19156129]; CDC25C (BioGRID) [PMID 28675297]; CDC34 (BioGRID) [PMID 29564676]; CDC42 (IntAct/BioGRID) [PMID 31980649]; CDCA4 (IntAct/BioGRID) [PMID 19156129, 26496610, 28330616, 33961781]; CDK16 (IntAct/BioGRID) [PMID 23602568]; CDK17 (IntAct/BioGRID) [PMID 23602568]; CEP170 (IntAct) [PMID 35709258]; CFTR (IntAct/BioGRID) [PMID 17110338, 26618866, 29924966, 36012204]; CHEK2 (HPRD) [PMID 15380617]; CIC (BioGRID) [PMID 29844126]; CLEC16A (BioGRID) [PMID 36538041]; COP1 (BioGRID) [PMID 33961781, 37689310]; CREBBP (BioGRID) [PMID 28680062].
PPP2R2A interacts with CRY2 (BioGRID) [PMID 25756610]; CSAG2 (IntAct) [PMID 32761762]; CSAG3 (IntAct) [PMID 32761762]; CUL3 (IntAct/BioGRID) [PMID 21145461, 35563538]; DAPK1 (IntAct/BioGRID) [PMID 20220139, 32707033]; DCAF10 (BioGRID) [PMID 37689310]; DCAF13 (BioGRID) [PMID 37689310]; DCAF4 (BioGRID) [PMID 37689310]; DCAF6 (BioGRID) [PMID 37689310]; DCLK1 (IntAct/BioGRID) [PMID 32707033]; DDX46 (BioGRID) [PMID 35831314]; DERL1 (BioGRID) [PMID 28137758]; DET1 (BioGRID) [PMID 37689310]; DSG1 (BioGRID) [PMID 19156129]; DSP (BioGRID) [PMID 19156129]; DUSP10 (BioGRID) [PMID 28675297]; DUSP13A (BioGRID) [PMID 28675297]; DUSP13B (BioGRID) [PMID 28675297]; DUSP19 (IntAct/BioGRID) [PMID 27880917]; DVL2 (BioGRID) [PMID 36398662]; DYNC1I2 (BioGRID) [PMID 35831314]; ECSIT (IntAct/BioGRID) [PMID 26496610, 28330616]; EED (BioGRID) [PMID 37689310]; EFTUD2 (BioGRID) [PMID 28515276]; EGFR (BioGRID) [PMID 23956138].
PPP2R2A interacts with EGLN3 (BioGRID) [PMID 26972000]; EIF4EBP1 (BioGRID) [PMID 16899564]; ELAVL1 (BioGRID) [PMID 19322201]; ENSA (IntAct/BioGRID) [PMID 28330616]; EPHA1 (IntAct/BioGRID) [PMID 35384245]; ESR1 (BioGRID) [PMID 33731348]; FABP5 (BioGRID) [PMID 19156129]; FAM107A (IntAct/BioGRID) [PMID 17353931]; FBXL16 (IntAct/BioGRID) [PMID 26496610, 36106050]; FBXL20 (IntAct) [PMID 34731788]; FBXO42 (BioGRID) [PMID 36129980]; FBXW5 (BioGRID) [PMID 37689310]; FBXW8 (BioGRID) [PMID 31343991]; FOS (IntAct/BioGRID) [PMID 35140242]; FOXC1 (IntAct/BioGRID) [PMID 26496610, 28330616]; FOXC2 (IntAct/BioGRID) [PMID 23878394, 26496610]; FOXD4 (IntAct/BioGRID) [PMID 28514442, 33961781]; FOXD4L6 (BioGRID) [PMID 33961781]; FOXS1 (BioGRID) [PMID 33961781]; FZR1 (BioGRID) [PMID 33306668]; GAPDH (BioGRID) [PMID 19156129]; GAPVD1 (BioGRID) [PMID 35831314]; GC (IntAct/BioGRID) [PMID 26496610]; GIGYF2 (BioGRID) [PMID 35831314]; GLI2 (IntAct/BioGRID) [PMID 35140242].
PPP2R2A interacts with GNB2 (BioGRID) [PMID 37689310]; GNS (BioGRID) [PMID 35831314]; GOLGA4 (BioGRID) [PMID 35831314]; GOPC (BioGRID) [PMID 35831314]; GRB10 (IntAct/BioGRID) [PMID 31980649]; GRB2 (BioGRID) [PMID 21706016]; GRIN1 (HPRD) [PMID 10862698]; GRIN2D (HPRD) [PMID 10862698]; GRK5 (BioGRID) [PMID 22952844]; HDAC1 (BioGRID) [PMID 35831314]; HDAC2 (BioGRID) [PMID 35831314]; HDAC5 (IntAct/BioGRID) [PMID 21081666, 23752268]; HMGB1 (BioGRID) [PMID 35831314]; HNRNPL (BioGRID) [PMID 28611215]; HR (IntAct/BioGRID) [PMID 24981860]; HSPA1A (HPRD) [PMID 16306228]; HSPA1B (HPRD) [PMID 16306228]; HSPA4L (BioGRID) [PMID 22863883]; HSPA5 (BioGRID) [PMID 35831314]; HSPA8 (BioGRID) [PMID 27684187, 32687490, 35831314]; HSPH1 (BioGRID) [PMID 35831314]; IER2 (IntAct/BioGRID) [PMID 26186194, 28514442, 33961781]; IER5 (IntAct/BioGRID) [PMID 28330616]; IGFBP5 (BioGRID) [PMID 33961781]; JUN (IntAct) [PMID 25609649].
PPP2R2A interacts with KATNIP (IntAct) [PMID 26714646]; KDM4C (BioGRID) [PMID 33558705]; KIAA1143 (BioGRID) [PMID 35271311]; KIAA1549 (BioGRID) [PMID 31015455]; KLC1 (BioGRID) [PMID 35831314]; KLF8 (IntAct/BioGRID) [PMID 35140242]; KPNA2 (BioGRID) [PMID 35831314]; KPNA4 (BioGRID) [PMID 35271311]; KSR1 (IntAct) [PMID 24525234]; LATS2 (BioGRID) [PMID 24255178]; LIN28A (IntAct) [PMID 34816099]; LRP1B (IntAct) [PMID 32814053]; LRPPRC (BioGRID) [PMID 35831314]; LRRFIP2 (BioGRID) [PMID 35831314]; LRRK2 (IntAct) [PMID 26894577, 31046837]; MAFB (BioGRID) [PMID 31822558]; MAPT (IntAct) [PMID 35063084]; MARK3 (BioGRID) [PMID 29089450]; MAST1 (IntAct/BioGRID) [PMID 32707033]; MATR3 (BioGRID) [PMID 35831314]; MBD2 (BioGRID) [PMID 35831314]; MCM2 (BioGRID) [PMID 25963833]; MLH1 (BioGRID) [PMID 17148452]; MOB3C (BioGRID) [PMID 37536630]; MTOR (BioGRID) [PMID 10200280].
PPP2R2A interacts with MTREX (IntAct/BioGRID) [PMID 19156129, 28330616]; MYH9 (BioGRID) [PMID 35831314]; NCAPD2 (BioGRID) [PMID 35831314]; NCAPD3 (BioGRID) [PMID 26344197, 33961781]; NCAPG (BioGRID) [PMID 35831314]; NCAPH (BioGRID) [PMID 35831314]; NCF1 (IntAct/BioGRID) [PMID 30833792]; NDN (IntAct/BioGRID) [PMID 32529326]; NDRG1 (IntAct/BioGRID/HPRD) [PMID 17220478]; NDUFAF1 (IntAct/BioGRID) [PMID 28330616]; NEDD8 (IntAct) [PMID 32814053]; NOD2 (IntAct/BioGRID) [PMID 30833792]; NOSIP (BioGRID) [PMID 25546391]; NOTCH1 (IntAct/BioGRID) [PMID 23022380]; NRDC (BioGRID) [PMID 22863883]; NRF1 (BioGRID) [PMID 35831314]; NTRK1 (BioGRID) [PMID 25921289]; OBSL1 (BioGRID) [PMID 31343991]; PABIR1 (IntAct/BioGRID) [PMID 26186194, 26496610, 28330616, 33961781]; PAGE4 (BioGRID) [PMID 32698014]; PARP1 (IntAct/BioGRID) [PMID 30021884]; PDPK1 (BioGRID) [PMID 36736316]; PHLPP1 (IntAct/BioGRID) [PMID 27880917]; PI4KB (IntAct) [PMID 23572552]; PIH1D1 (BioGRID) [PMID 28515276].
PPP2R2A interacts with PJA2 (BioGRID) [PMID 35918402]; PLEKHA4 (BioGRID) [PMID 31091453]; PPME1 (IntAct/BioGRID) [PMID 26499835, 28330616]; PPP1R15A (IntAct) [PMID 29109149]; PPP2CA (IntAct/DIP/BioGRID/HPRD) [PMID 1328247, 10191253, 16306228, 17529992, 18782753, 19156129 and 11 more]; PPP2CB (IntAct/BioGRID) [PMID 18782753, 19156129, 26186194, 26344197, 26496610, 27880917 and 4 more]; PPP2R1A (IntAct/DIP/BioGRID/HPRD) [PMID 12370081, 15761952, 17245430, 17529992, 17540176, 17632056 and 14 more]; PPP2R1B (IntAct/BioGRID/HPRD) [PMID 1328247, 12370081, 16306228, 17540176, 19156129, 22939629 and 3 more]; PPP2R2B (IntAct/BioGRID) [PMID 28330616]; PPP2R2C (IntAct/BioGRID) [PMID 28330616]; PPP2R2D (IntAct/BioGRID) [PMID 19156129, 28330616, 28514442, 33961781]; PPP2R5A (BioGRID) [PMID 35831314]; PPP2R5C (BioGRID) [PMID 26344197, 35831314]; PPP2R5D (BioGRID) [PMID 26344197]; PPP3CA (BioGRID) [PMID 22863883]; PPP4C (IntAct/BioGRID) [PMID 27880917]; PRKN (BioGRID) [PMID 35256949, 35509820]; PRMT1 (BioGRID) [PMID 34728620, 35831314]; PRMT5 (BioGRID) [PMID 35831314]; PSMC1 (BioGRID) [PMID 35831314]; PSMC2 (BioGRID) [PMID 35831314]; PSMC3 (BioGRID) [PMID 35831314]; PSMC4 (BioGRID) [PMID 35831314]; PSMC5 (BioGRID) [PMID 35831314]; PSMC6 (BioGRID) [PMID 35831314].
PPP2R2A interacts with PSMD1 (BioGRID) [PMID 35831314]; PSMD11 (BioGRID) [PMID 35831314]; PSMD13 (BioGRID) [PMID 35831314]; PSMD2 (BioGRID) [PMID 35831314]; PSMD3 (BioGRID) [PMID 35831314]; PSMD6 (BioGRID) [PMID 35831314]; PTPA (BioGRID) [PMID 35831314]; PTPDC1 (IntAct/BioGRID) [PMID 27880917, 28514442, 28675297, 33961781]; PTPN14 (BioGRID) [PMID 22948661]; PTPN7 (BioGRID) [PMID 28675297]; PURB (BioGRID) [PMID 35831314]; PWP1 (BioGRID) [PMID 37689310]; RAB11FIP5 (IntAct/BioGRID) [PMID 26496610]; RAF1 (BIND/IntAct) [PMID 16041367, 37045861]; RBBP4 (BioGRID) [PMID 35831314]; RBBP7 (BioGRID) [PMID 35831314, 37689310]; RBM39 (BioGRID) [PMID 28302793]; RBM7 (IntAct/BioGRID) [PMID 26496610, 28330616]; RECQL4 (BioGRID) [PMID 29229926, 34921745]; RIN3 (IntAct) [PMID 32552912]; RNF113A (BioGRID) [PMID 35819319]; RNH1 (BioGRID) [PMID 35831314]; RPS11 (IntAct/BioGRID) [PMID 28330616]; RPS13 (IntAct/BioGRID) [PMID 28330616]; RPS28 (IntAct/BioGRID) [PMID 26496610].
PPP2R2A interacts with RPS6KB1 (BioGRID) [PMID 10200280, 16899564]; RPS6KB2 (BioGRID) [PMID 25324306]; RRN3 (BioGRID) [PMID 15004009]; RUFY1 (BioGRID) [PMID 36282215]; S100A7 (IntAct/BioGRID) [PMID 28330616]; S100A8 (IntAct/BioGRID) [PMID 28330616]; S100A9 (IntAct/BioGRID) [PMID 28330616]; SERTAD1 (BioGRID) [PMID 33961781]; SERTAD2 (BioGRID) [PMID 33961781]; SERTAD4 (IntAct/BioGRID) [PMID 26186194, 28330616, 28514442, 33961781]; SFSWAP (BioGRID) [PMID 35831314]; SHC1 (IntAct/BioGRID) [PMID 31980649]; SIK2 (IntAct/BioGRID/HPRD) [PMID 16306228, 33947818, 36736316]; SLC4A1AP (BioGRID) [PMID 35831314]; SMC2 (BioGRID) [PMID 35831314]; SMC4 (BioGRID) [PMID 35831314]; SMU1 (BioGRID) [PMID 37689310]; SMURF1 (BioGRID) [PMID 23184937]; SNAI1 (BioGRID) [PMID 29331416]; SNRPD2 (BioGRID) [PMID 35831314]; SPAG9 (BioGRID) [PMID 35831314]; SPHK1 (IntAct) [PMID 25216046]; SRPK1 (BioGRID) [PMID 35831314]; STAU1 (BioGRID) [PMID 36232890]; STRN3 (HPRD) [PMID 10681496].
PPP2R2A interacts with SYK (IntAct/BioGRID) [PMID 32707033]; TAF6 (BioGRID) [PMID 35831314]; TAFA3 (IntAct/BioGRID) [PMID 28514442, 33961781]; TCEAL1 (BioGRID) [PMID 17353931]; TCP1 (BioGRID) [PMID 19156129]; TEX101 (IntAct) [PMID 30097533]; TFPT (BioGRID) [PMID 33961781]; TGFBR1 (BioGRID) [PMID 9774674]; TGOLN2 (BioGRID) [PMID 35696571]; THUMPD1 (BioGRID) [PMID 22863883]; TNK2 (BioGRID) [PMID 36736316]; TNS2 (BioGRID) [PMID 28675297]; TP53 (IntAct) [PMID 17245430]; TRIM35 (BioGRID) [PMID 33961781]; TRIM67 (BioGRID) [PMID 36215168]; TUBA4A (BioGRID) [PMID 19156129]; U2AF2 (BioGRID) [PMID 35831314]; UBE2A (BioGRID) [PMID 28031328]; UBE2M (BioGRID) [PMID 28581483]; UFL1 (BioGRID) [PMID 32807901]; USP11 (BioGRID) [PMID 33567341]; VCP (HPRD) [PMID 16306228]; VIRMA (BioGRID) [PMID 29507755]; VTA1 (BioGRID) [PMID 35831314]; WDR4 (BioGRID) [PMID 26344197].
PPP2R2A interacts with WSB2 (BioGRID) [PMID 37689310]; WWP2 (BioGRID) [PMID 25071155]; XPO1 (BioGRID) [PMID 26673895]; YARS1 (IntAct/BioGRID) [PMID 26496610]; ZBTB38 (BioGRID) [PMID 29490077]; ZCCHC8 (IntAct/BioGRID) [PMID 28330616]; ZNF414 (BioGRID) [PMID 33961781]; ZNF750 (BioGRID) [PMID 25228645]; ZRANB1 (BioGRID) [PMID 35944360]; ZXDA (BioGRID) [PMID 35813202].
PPP2R2A is in a complex with GRIN3A (CORUM) [PMID 11588171]; PIN1 (CORUM) [PMID 15664191]; PPP2CA (CORUM) [PMID 11588171]; PPP2CB (CORUM) [PMID 15664191]; PPP2R1A (CORUM) [PMID 11588171, 15664191]; RAF1 (CORUM) [PMID 15664191].